Compound: ICX5600084
Species: Homo sapiens
Database: Probes & Drugs

Targets (9):
- HTR3B (5-hydroxytryptamine receptor 3B): biochemical pActivity 9.43
- HTR2A (5-hydroxytryptamine receptor 2A): biochemical pActivity 7.37
- HTR3C (5-hydroxytryptamine receptor 3C): biochemical pActivity 9.64
- HTR1B (5-hydroxytryptamine receptor 1B): biochemical pActivity 6.63
- HTR3E (5-hydroxytryptamine receptor 3E): biochemical pActivity 9.64
- HTR3A (5-hydroxytryptamine receptor 3A): biochemical pActivity 9.43
- HTR1A (5-hydroxytryptamine receptor 1A): biochemical pActivity 7.05
- HTR2C (5-hydroxytryptamine receptor 2C): biochemical pActivity 6.11
- HTR3D (5-hydroxytryptamine receptor 3D): biochemical pActivity 9.64
